Organism: Mus musculus
Source: miEAA, miRWalk GO mature

microRNAs (13):
mmu-miR-122-5p, mmu-let-7e, mmu-miR-297a-5p, mmu-miR-26a-5p, mmu-miR-301b-3p, mmu-let-7e-5p, mmu-miR-425-5p, mmu-miR-362-5p, mmu-miR-183-5p, mmu-miR-181a-5p, mmu-miR-136-5p, mmu-miR-34b-5p, mmu-miR-17-5p

microRNA set: GO0032874 positive regulation of stress activated mapk cascade
